Organism: Homo sapiens
Source: PANTHER Pathway, Enrichment Map gene sets

Genes (15):
RBPJL NOTCH3 NOTCH1 CIRSR DLL4 NUMB MAML1 NOTCH4 NCOR2 JAG2 JAG1 NOTCH2 DLK1 RBPJ DLL3

Pathway: Notch signaling pathway
Identifier: P00045
